# tibialis anterior

Organism: Homo sapiens
Source: Harmonizome dataset TISSUES Text-mining Tissue Protein Expression Evidence Scores
Set type: tissue
Association: protein-tissue associations from automated text-mining of biomedical literature
Measurement: association by text-mining

A muscle arising chiefly from the lateral condyle and part of the shaft of the tibia, inserting by a long tendon into the first cuneiform and first metatarsal bones, and acting to flex the foot dorsally and to invert it. (BRENDA Tissue and Enzyme Source Ontology, BTO_0001382)

Genes (289):
DMD, CAPN15, MSTN, MYOG, FBXO32, MYOD1, CS, GNE, PFKM, CST7, TBC1D1, DNAH8, PAX7, TBC1D14, MYH4, MYBPC1, INS, YIPF1, MYH6, UCP3, HK1, FABP3, DYSF, IGF1, BAG2,
CASQ2, TRIM63, PVALB, ACHE, RAPSN, MYF5, ATG13, ELP1, CKM, SNTA1, GLB1, TBC1D4, MUSK, CA3, CACNA1S, PSMD3, GABARAPL1, SLC16A4, CASQ1, PYGB, PYGL, PYGM, SLMAP, OXCT1, SLC16A3,
MDH2, PLBD1, ASPSCR1, AKT1, MDH1, RYR1, GRTP1, UTRN, MYF6, BCHE, LCOR, MYH7, PMP22, TTN, ZFPM1, BAG1, CARD16, DNAJC22, AKIRIN1, ARL2BP, VPS26A, MB, RPS6, ACTG1, ACKR1,
ATIC, PLIN5, DAG1, DGAT1, MYH3, PPARGC1A, SMPX, CDC16, MTOR, UCP2, FXYD1, TLL2, RPS6KB1, MAP1LC3B, ACTB, FHL3, ENO3, PDK4, NEB, QDPR, MMP2, PSG2, ANKLE1, CORO1A, SGCA,
RDH11, USP28, UBE2E2, TSPAN7, MYOT, HK2, GGT2P, DNM2, TMOD4, TRDN, VEGFA, TMEM43, TPM2, FKRP, GUSB, NFATC1, FOXH1, ZC3H12D, FOXO3, TFAM, CAV3, UBR2, PKLR, PRSS23, ALPG,
ALPL, ALPP, GAPDH, SPTB, TSPO, PCNA, HADH, TES, DACH2, CSRP3, JMJD6, MYL1, TIMM23, FTMT, DLGAP1, FGF2, PKM, VEGFB, EIF4EBP1, ARPP21, FBP2, TLL1, CYP4F22, MBNL1, ALKBH1,
FOXO1, EIF3F, COLQ, SSRP1, TMOD3, GAST, CFAP410, S100A1, CRYAB, NAAA, MAVS, CABIN1, MYOM1, MYOZ1, MUSTN1, LDHAL6B, ULK1, ARHGEF25, USP6, EPYC, TRIM72, HSPA14, XG, PAX3, PRRC2A,
SGCD, BAG5, LDHB, MON1A, MRI1, ABCC9, RYR3, ABCC2, CNDP2, PPARG, LDHC, COX4I1, HBA2, TMX1, CEBPZ, SIRT1, SMAD2, IRS1, ACP3, ALB, RUVBL2, MTM1, NAT10, MEOX1, BMP2K,
GAA, SLC16A1, MSLNL, PPARD, PNMA2, CEP104, ATP2A1, LDHAL6A, PFKFB1, AKT2, SLC15A3, ACADL, EMD, ANKRD2, MYL11, MYEF2, CNDP1, CALCA, DEGS1, MEF2A, ZFR, GGT1, CHRDL2, DES, PPP3CA,
EXT1, GRM5, GLUL, NOS1, HIF1A, MET, CFL2, TMOD1, CHRNE, HSPA4, TOMM20, RB1CC1, VIL1, SOD2, PFKFB3, CALM3, CALM2, CALM1, EYA2, PPP1R1A, CSF2RA, IL10, SHANK2, MBTPS2, GAPDHS,
MYO1C, BBS2, NDEL1, LDHA, KHK, KLF15, RPS19, AHNAK, TNF, NOB1, EIF2B5, PFKFB2, CASP3, FAS, CHAD, SP9, ITGA7, PEBP1, BNIP3, HADHA, LAMA2, HSPA1A, FKBP1A, LIPE, SGCG,
PLN, NALF2, PLIN2, OGDH, UBE2H, FGFR4, TPI1, ANKRD1, CAPN2, SORBS1, SMN2, SNRPA, MMP9, FN1
